# PMC4885862 F4

Organism: Homo sapiens
Source: Enrichr library PFOCR Pathways 2023
Set type: genes read from a pathway figure of a published paper
Resource: https://pfocr.wikipathways.org/

Genes (10):
- ADAM17 (ADAM metallopeptidase domain 17)
- TLR2 (toll like receptor 2)
- LAMP2 (lysosome associated membrane protein 2)
- TLR4 (toll like receptor 4)
- LAMP1 (lysosome associated membrane protein 1)
- FURIN (furin, paired basic amino acid cleaving enzyme)
- CAP1 (cyclase associated actin cytoskeleton regulatory protein 1)
- PTPN2 (protein tyrosine phosphatase non-receptor type 2)
- NEDD4 (NEDD4 E3 ubiquitin protein ligase)
- COPA (coat protein complex I subunit alpha)

Study: PMC4885862
